Organism: Homo sapiens
Source: DSigDB
Evidence: approved drug, PubChem bioassay activity

Targets (10):
- KCNQ1 (potassium voltage-gated channel subfamily Q member 1)
- KCNK3 (potassium two pore domain channel subfamily K member 3)
- NR3C1 (nuclear receptor subfamily 3 group C member 1): Potency 0.1937 uM; Potency 0.2683 uM
- NFE2L2 (NFE2 like bZIP transcription factor 2): Ratio Potency (uM) 12.828 uM; Potency 20.5962 uM
- CYP19A1 (cytochrome P450 family 19 subfamily A member 1): Potency 54.0951 uM
- AR (androgen receptor): Ratio Potency (uM) 3.01065 uM
- NPSR1 (neuropeptide S receptor 1): Potency 10.0 uM
- TDP1 (tyrosyl-DNA phosphodiesterase 1): Potency 18.3564 uM; Potency 25.929 uM
- HSPB1 (heat shock protein family B (small) member 1): Ratio Potency (uM) 46.8115 uM
- PGR (progesterone receptor)

Compound: Proge
